TG(22:4(7Z,10Z,13Z,16Z)/22:2(13Z,16Z)/18:4(6Z,9Z,12Z,15Z))
Homo sapiens, Harmonizome dataset HMDB Metabolites of Enzymes

Link: http://www.hmdb.ca/metabolites/HMDB54823
Set type: metabolite
Association: protein-metabolite associations by manual literature curation
Measurement: association by literature curation

Genes (34):
APOA1, APOA4, APOA5, APOB, APOC3, APOE, CD36, CEL, CES1, CETP, CPT1A, CPT1B, CPT2, DGAT1, DGAT2, LIPA, LIPC, LIPE, LIPF, LIPG, LPL, MGLL, MOGAT1, MOGAT2, MOGAT3,
MTTP, P4HB, PLB1, PNLIP, PNLIPRP1, PNLIPRP2, PNPLA3, PNPLA4, SLC27A1
